Organism: Homo sapiens
Source: Human Phenotype Ontology gene annotations

Genes with this phenotype in their diseases (6):
- RBSN (rabenosyn, RAB effector): congenital myelofibrosis with anemia, neutropenia, developmental delay, and ocular abnormalities (OMIM:620939, 3/3)
- MADD (MAP kinase activating death domain): deeah syndrome (OMIM:619004, 13/14); neurodevelopmental disorder with dysmorphic facies, impaired speech, and hypotonia (OMIM:619005, 3/9)
- PGK1 (phosphoglycerate kinase 1): Glycogen storage disease due to phosphoglycerate kinase 1 deficiency (ORPHA:713, frequent)
- PKLR (pyruvate kinase L/R): pyruvate kinase deficiency of red cells (OMIM:266200, 2/2)
- OAS2 (2'-5'-oligoadenylate synthetase 2): autoimmune interstitial lung, joint, and kidney disease (OMIM:621409, 1/1)
- KLF1 (KLF transcription factor 1): anemia, congenital dyserythropoietic, type IVa (OMIM:613673, 1/1)

Phenotype: Decreased hemoglobin concentration
An abnormal reduction below normal hemoglobin concentration in the circulation.
Identifier: HP:0020062
Synonyms: Decreased haemoglobin concentration; Decreased Hb concentration
Parent terms: is a Abnormal hemoglobin concentration
